Disease: progeroid syndrome
Species: Mus musculus
Database: Alliance of Genome Resources disease annotations
Description: A syndrome that is characterized by the premature onset of age-related pathologies.
Identifier: DOID:0081332
Synonyms: progeroid disease; progeroid syndromes
Parent terms: is a syndrome
Child terms with annotated genes: XFE progeroid syndrome (2); Wiedemann-Rautenstrauch syndrome (1); Nestor-Guillermo progeria syndrome (2); progeria (17); Werner syndrome (5)
Evidence codes: IEA electronic annotation

Associated genes (2):
- Lemd2 (LEM domain containing 2): implicated via orthology, IEA based on LEMD2 (Hsa)
- Recql (RecQ protein-like): implicated via orthology, IEA based on RECQL (Hsa)

Further genes annotated to more specific terms (23):
- Banf1 (BAF nuclear assembly factor 1)
- Banf2 (BANF family member 2)
- Blm (Bloom syndrome, RecQ like helicase)
- Dna2 (DNA replication helicase/nuclease 2)
- Ercc1 (excision repair cross-complementing rodent repair deficiency, complementation group 1)
- Ercc4 (excision repair cross-complementing rodent repair deficiency, complementation group 4)
- Exd2 (exonuclease 3'-5' domain containing 2)
- Gh (growth hormone)
- Lmna (lamin A)
- Lmnb1 (lamin B1)
- Lmnb2 (lamin B2)
- Mtx2 (metaxin 2)
- Pdgfrb (platelet derived growth factor receptor, beta polypeptide)
- Pif1 (PIF1 5'-to-3' DNA helicase)
- Pold1 (polymerase (DNA directed), delta 1, catalytic subunit)
- Polg (polymerase (DNA directed), gamma)
- Polr3a (polymerase (RNA) III (DNA directed) polypeptide A)
- Sirt6 (sirtuin 6)
- Slc25a24 (solute carrier family 25 (mitochondrial carrier, phosphate carrier), member 24)
- Sprtn (SprT-like N-terminal domain)
- Vcpip1 (valosin containing protein (p97)/p47 complex interacting protein 1)
- Wrn (Werner syndrome RecQ like helicase)
- Zmpste24 (zinc metallopeptidase, STE24)
